ETS1 K562 HG19
Homo sapiens, ChEA3, ENCODE ChIP-seq library

Content: genes bound by the factor in one ENCODE ChIP-seq experiment

Putative targets (1384):
COPZ1, SPPL3, ANKRD13C-DT, ZNF326, PMPCB, THAP1, ZWINT, POLR2E, BET1, ORAI2, PPIE, JRK, TMEM101, POC1A, RPS3A, NDUFS3, PLD3, TSNARE1, USP30, GOSR2, ANAPC10, FBXL8, PRCC, P4HA2, G6PC3,
CRBN, BIRC2, RRN3, NDUFA7, SSBP4, PLEKHA1, CAD, TIMM10, UTP6, METAP1D, ACTR1A, UBL4A, RHOBTB3, DNAJA1, DTWD1, DNAJC17, SNRNP48, EEF1AKMT2, ATP5MK, SPHK2, SIRT2, CALCOCO1, AVL9, EXOSC7, SPATS2,
TAF11, MED23, PALB2, HOOK2, AKIP1, POM121, NIPSNAP2, ATAD2B, AFG2A, PSMD4, WDR76, CHMP2A, ART5, GOPC, ZNF227, MFN2, LRRC8E, CLPP, MED18, ZNF155, SUCLG1, CCNT2, SMYD2, SSR2, VANGL1,
ESF1, PPP4R3B, SNX8, ADCK2, RECQL4, ROCK2, SAGE1, POLR1F, PDE12, KDM1A, ARID5A, CDC37, GPCPD1, CCDC150, ABCA17P, ASH2L, POLDIP2, CCZ1B, PPARD, DHCR24, DDB1, RING1, NR1H2, PHF21A, SUPT3H,
UTP4, GTSF1, MED27, CALCOCO2, ZDHHC12, PLBD2, ATP5F1D, INO80B, TTC33, ZNF235, CASTOR3P, TPGS1, TET1, ZFYVE1, TMX3, PEMT, DTL, SRSF5, CEP70, KDM4B, TUSC2, PDAP1, ARPC1A, PRPF40B, CDKL3,
TLN1, LYN, SUPT5H, HECA, SNU13, TRIAP1, LMNB2, RHBDD3, ORMDL3, CIAO1, RPS15, GPD1L, CDK11B, AQR, SYCE2, LIN37, ZNF501, PTPN18, GSTZ1, NCOA3, GTF2F1, WIPF2, SPRYD4, PIGV, CTTN,
FLT3LG, ECH1, TPR, NUFIP2, NICN1, PRKDC, NME1-NME2, EXOC4, HS3ST3A1, PRKN, POLR2C, RABGGTA, MIR3939, CALM1, CAMLG, FAM174A, NCOR1, MACROD1, TBCE, HERC1, FKBP1A, PLOD1, PPP2R3B, MDH2, MTMR9,
TP53INP1, TMCO1, LRRC61, AHI1, PRMT5, RNASEH1, DNAJC16, RC3H2, TMEM150A, DPY19L4, ERO1B, XRRA1, POLG, RABL2B, MED26, ACTR6, RABAC1, ESCO2, ATP13A1, NSUN5, HNRNPU, RDH11, ZNF451, SLC25A5-AS1, MTCH2,
TXLNG, KIF2A, NEMP2, GPATCH4, ENTREP3, TPD52L1, ZDHHC4, ACBD3, NOP56, SPPL2B, HAGH, EIF3M, SHQ1, PSMD5, PHRF1, CLPTM1L, FAM149B1, ACBD5, ABCF2, GOLGA3, GFPT1, SRSF9, PPCDC, NDOR1, SRP72,
MTRR, PRKAB2, MCM10, POR, ZNF589, MAP3K4, MRPL54, ERCC6, RPTOR, SH3BGRL2, ZNF507, RMND5B, MIER1, ZNF276, PTPMT1, ITGB1, PIGL, CMAS, FBF1, ZNF512, REPIN1, YRDC, RPGR, EDEM1, PPP4C,
DNAJC28, BFAR, ATP5PO, WDR24, ZNF35, SAE1, NFXL1, RBM33, ZSWIM8, PSD4, PARD6B, CLTB, ZNF37BP, ANXA11, VPS29, JMY, REXO4, DENR, DYNC1LI2, MED25, CCDC7, NFS1, PCED1A, RPIA, CELF1,
OVCA2, RRP15, CHAF1B, CYP4V2, THOP1, GAL, SMARCA4, GEMIN8, TAF8, ZNF530, TKFC, MIR4734, MRPL43, AFG1L, KLHL22, PDIA3, ATE1, ZNF233, FBXO38, BRD7, COIL, GIT2, PET117, SCO1, MAP2K5,
DBNL, ZFAND2A, ZNF571, SCARB2, NUDT13, ZFYVE26, CPSF7, RIOK1, MYBL2, APBB3, LSM7, MORN2, MMUT, ARHGDIA, PTAR1, TOR1A, GOLPH3, BRWD1, ANKRD18DP, BMS1P4, RHOT2, MRPL49, DIAPH1, EIF2B1, MED28,
ALKBH2, CES2, PWP1, BMP2K, PEX26, SRP68, LACTB, CSRNP2, PPIB, PHB2, UTP15, GCN1, POLR2M, SMARCAL1, MIR4707, DNTTIP1, MON2, MRPL21, DVL2, DDX23, KDM1B, ATP6V0A2, FANCG, HPS6, CIAPIN1,
CCDC6, NPRL2, GOLGA1, TMEM68, RPL27, MTFR2, INTS10, CAND2, ATP5ME, BOLA3-DT, PRR7, CEP76, ETFRF1, TBC1D14, KRR1, ZNF586, PRDM4, DCK, NUP160, ROPN1L, POFUT3, PPFIA1, CNPPD1, CEP44, TUT7,
RAD54L, B3GALT4, PRIM1, SYVN1, ROMO1, POLB, FTO, TOP3A, SNRPD2, VPS72, INKA2, SYAP1, TRMT6, ZNF526, NAT10, SGPL1, EIF5A2, SMUG1, BLTP2, ATP23, UBE2F-SCLY, ASPSCR1, GLTP, RANBP6, DNAJC27-AS1,
ERLIN2, XPO1, ZNF615, AREL1, SIKE1, NAA15, WRAP73, ZNF816-ZNF321P, STARD4, PRKAR2B, MRPS17, RRP36, ESYT1, IGBP1, SYNRG, VAPA, GCLM, TBC1D22A, MRPL15, SLX4, HEATR5A, EXO1, CPSF2, PPP1CB, URB1,
SAP30, MKRN2, GLOD4, ATXN2L, GTF3C3, RAB31, TMEM135, NUDT22, STIL, ERF, ACTR2, CPEB3, TPP2, NSL1, POLR3D, ZNF593, NOL11, SLC38A7, SFSWAP, MTHFD2L, PRMT7, PRICKLE3, TM2D3, BLZF1, UBASH3A,
CTU2, ENGASE, SERP1, ZNRD2, LARS1, SPC25, USPL1, ZNF318, EEF2K, BOD1, H1-10-AS1, RPL34, MAPK6, LINC01530, PACRGL, ZNF552, MRPS15, PWP2, HNRNPA1L2, ASCC2, DHX38, POLR3E, KLHDC2, GOT2, USP4,
S100PBP, GDF15, SRSF11, CCDC136, RSAD1, SLC27A4, RAB18, DYM, NMU, UBE2K, ZNF605, PEX14, FASTKD1, ELL, WDR18, TPH2, AHCYL2, NDUFB9, SNAPIN, ST3GAL3, POLR1C, ZNF551, ZNF79, CYB561A3, MTERF4,
ZBED11, AAK1, H4C5, SLC12A2, ANKS1A, ALG5, CCDC40, ECI1, PDCD5, ATPAF2, RPL26L1, FKBPL, CEP97, ZNF37A, TATDN3, EIF4E2, RNF166, ATXN1L, DYNC2I2, ZFP62, SNRPE, BOD1L1, RPF2, DDX51, NDUFA3,
BUD13, DCUN1D5, RBL1, NDUFS6, ZNF485, MAU2, ATAD3B, APRT, IPO8, SURF6, VPS26B, ZNF224, TTC23L, ZNF45, REEP5, ZNF614, TEX261, YKT6, CEP43, ZNF148, MRPL39, CTNNBIP1, UBAC1, STOML2, PURA,
EEFSEC, APBA3, SLC7A6OS, SYMPK, MECR, FSD1, EIF3G, ENTPD7, XRN2, RACK1, MIR3610, SELENOI, RBM19, ABLIM2, ACTL6B, RUVBL2, IDE, ZNF621, ZNF821, ZNF581, SEC11C, DSTYK, BCL7C, TFIP11, SRFBP1,
DMAP1, BCS1L, NQO1, SIRT6, MRPS23, TRPC4AP, PCSK4, IPO13, RNPS1, GMFG, LRPAP1, DDX46, BCAT2, COMMD4, RAD50, MRPL44, ACER2, MRPL32, SPNS1, CFAP97, SYP, FRG1, HNRNPUL1, SUV39H2, TSC2,
ESPL1, CDT1, E4F1, SLC33A2, PSRC1, ZKSCAN8, HACD3, FAM161A, ABRAXAS2, PKN2, PPP6C, COPS9, RAD51B, SDHC, PLA2G15, SKIL, DYNC2LI1, NR4A2, KAT2A, FAM234A, ZNF70, POMT1, TGIF2, NUP85, LYSMD1,
RPL29, MTMR14, DNMT3A, PREB, KIF22, CEP290, PMM2, BAIAP2, USP15, KIAA1586, CCDC88A, WRAP53, ASB6, CIAO2B, METTL18, ABHD3, PEX13, DPH2, RPSA, KCNH4, PARK7, LBH, ZNF689, AURKB, COPS6,
ECE2, MYCBP, DESI2, RGL2, TOX4, CCDC25, UBE2H, EIF3L, ARPC2, NKTR, ADCK5, STAT1, HPS3, ZNF554, CAPRIN1, NAT9, VMA21, ATRIP, VTRNA1-1, ENOX2, LAMP1, YTHDC2, OGFR, INTS12, ARHGAP1,
TPRKB, FKBP1A-SDCBP2, IDH3G, TRADD, OLA1, VPS18, GABARAPL2, SSBP1, SCYL3, LRRC40, CIB2, ZNF317, GALNT11, BUB1, ARL5A, SLC31A2, CDK7, DFFB, ZNF174, RAB3IL1, FAHD1, POMT2, ACOX3, VTRNA1-2, ZC3H7B,
GNB2, FHIT, AP2M1, EEA1, ANKRD13A, LRP10, MEF2A, CINP, H4C1, ARFIP1, KCTD18, ZSCAN25, CDK5RAP2, KATNAL1, ZNF587, CYTH3, MMAA, ZFP14, PXMP2, ATP1A1, PSMG1, ETFDH, STX18, VPS53, CATSPER2P1,
C2CD5, UBE2V2, SNF8, PTDSS2, RAB24, NAPB, DANCR, SMG5, PEX3, ZNF672, RBBP9, TATDN1, WDR70, SLC25A4, TRIP4, MGAT4B, IDI1, EFCAB14, PRDX4, YJU2B, TNS2, DDX47, ZNF816, KIAA1191, AP1B1,
PRORSD1P, THUMPD3, MIR3175, FNDC3B, DPH1, NDUFA13, DNAI4, ZNF426, HES6, MDN1, REXO2, UBE2F, LRGUK, ADAM17, TXNDC9, RNF141, TRMT44, TUBB2A, CTNNB1, MRPL38, SNX24, LMAN2, PLEKHA8P1, FBXO32, TECPR2,
CANT1, KBTBD6, MINDY1, EMG1, TATDN2, COG1, GLUD2, PGM2, POLG2, SRRM3, TIMM8B, ZNF197, CRK, CETN1, PRDM15, STYXL1, EXOC2, METTL3, GABPB1-IT1, SART1, ZNF25, SUV39H1, WIZ, PSMG3-AS1, COXFA4,
ITGAV, ZNF837, DNAJC18, ZDHHC18, PRKCB, ZNF622, ZNF629, MANBAL, SNX13, FBXO48, INO80B-WBP1, POM121C, PLXNA3, MCM2, SOS1, ZNF649, ZNF230, H6PD, CDC6, UVRAG, TAF12, CA8, METTL2B, ZNF562, CORO2A,
ZNF331, ATG4B, MGRN1, GSTP1, MIR22HG, NUP153, PANX1, FASTKD3, SECISBP2, COQ9, DDIT4, RNF115, SLIRP, DOLK, CCT8, DPP7, FBXO4, BET1L, ECE1, RAB5C, TMEM94, ITGB5, RPL22L1, ZSCAN9, PAN3-AS1,
PRPF4, UNC93B1, GLS, TCTN1, VPS41, GPAM, FAM131C, LEMD3, USP3, DCAF5, RPS6KA4, UGGT1, SSR3, MSH6, RABEPK, U2SURP, RWDD1, FBXL20, ZNF169, ZNF225, TEFM, SGO2, NDUFV1, PDE4A, PRKAB1,
UEVLD, B4GALT7, ZFAND5, INTS9, ZNF271P, MRPS33, USP2, DCAKD, ZNF222, RPL18A, CALR3, METTL5, EFL1, ELOVL6, TRPT1, IPPK, TTC14, SMURF2, PIN1, RANBP2, PRELID2, VPS4A, LRP5, LEKR1, ZMPSTE24,
RAP2B, TACO1, SLC19A1, SETX, NOP53, ASB13, ERCC5, PDSS1, BUD23, RRS1, MINDY2, GALE, OTUD7B, CSTF3, NCBP2, TDRD7, CUL4A, TIMM17A, UBXN10, SLC39A14, DHDDS, CPSF4, MARCHF5, PPA1, MRPL30,
SEPTIN7P2, COMMD9, GLRX3, FBXO46, TMED9, OTULIN, EXOSC4, NDUFB10, HM13, ZNF692, PINX1, PLAGL2, HPS4, RFXANK, ZNF783, ZNF354A, SOCS3, TEKT4P2, FBXO42, CPSF1, DYNC1H1, OSBPL8, UBXN8, SNX19, PXK,
ZNF420, HAUS1, RRP9, VAPB, MIGA1, LARS2, FCSK, FBXW8, WDFY1, ZNF674, NME1, TRMT11, KRT8, PSMB7, TUBGCP3, N4BP3, MCOLN1, DNAAF5, FOXJ1, ACADVL, INPP5B, ELMOD2, PAXBP1-AS1, CARS1, IDH3B,
CISD3, SLC43A1, PRAME, CCDC121, TTC1, FANCC, ZNF770, VPS4B, DPP3, THAP2, ITPKC, PPTC7, CDC73, OXSR1, NSD3, CCDC9, ZCCHC8, ZFP37, DGAT1, SPATA2, LHPP, WDR25, TMEM120A, HMBS, ZER1,
COA3, KLHL8, TERF2IP, ZNF121, ZNF778, WDTC1, BECN1, PGS1, MDC1, NFATC3, SPRED2, VTA1, ZNF511, NSMF, METTL2A, TMEM208, CATSPERG, PTK2B, SPAST, GYG1, KCTD5, BPHL, ABT1, GATB, B2M,
CHCHD1, MRPL23, BUB1B, NUP133, CYB5R4, SNRNP200, CCDC82, ZBTB7A, NECAP1, PEX12, MYO1D, LINC00240, TM9SF3, KRCC1, ARRDC3, RBM45, POLRMT, TCEA1, ZNF684, USO1, CD63, POMP, EIPR1, CSKMT, HMGXB4,
SLC38A9, PIGG, PTPDC1, C2CD3, MIR4706, EXD3, RAB1B, ALAD, PSMD6, CHTF8, DPP9, MIR4690, NSUN6, VRK2, BAG4, URM1, ZKSCAN2, CCDC57, STK40, LUC7L3, STAU1, SPEF1, ZNF367, MDM2, NUP188,
LYAR, EML4, NRF1, UBL7, SURF4, GGACT, ZNF33A, TIMM10B, MRM1, ATP5MC3, BRD3OS, EME2, CHCHD5, ZNF599, MPI, CD58, DYRK3, RPS7, TBC1D13, SEC22B, DPM3, ZSCAN30, TRNT1, SLC25A39, GNB1,
CCDC22, GLI4, NAE1, ZNF815P, ADH5, CDK5RAP1, USP45, GCC1, WFDC3, PTK2, ZNF785, ARFIP2, BABAM1, UBFD1, STK10, DPY30, CDK11A, RPS16, TVP23B, ATG4A, VRK1, RPL13, NIPA2, H2AC16, PLEKHA8,
ZPR1, NME7, AFG3L2, TP53BP2, OPLAH, MFSD12, BCAS4, ENTPD5, GTF2H1, CCDC126, ULK4, CDK6, UBXN1, SRRD, BICDL1, ELOC, SHF, TBC1D31, DNAJC27, RNASET2, MITF, KIFC3, TMEM161A, PRMT6, NSMCE4A,
CORO1C, SF3B5, ATP13A2, PSMB4, RPUSD4, NOC3L, CEBPA, TRAK2, UBA52, STK16, PPP1R2, ATL3, SPPL2A, S100A13, NDUFB7, TMEM134, FANCA, ALG1, TMEM116, SCAMP1, DGUOK, HEMK1, RABGEF1, CCDC34, NENF,
LHFPL5, COPB2, PARL, MCMBP, PFAS, ZNF211, RPS6KC1, DEDD, APPL2, RBM17, EXD2, PCID2, FAM234B, ZCCHC4, SMU1, SCFD1, ABCB8, YAE1, BCKDK, SLC7A5P2, MRPS14, MRPS16, WDR53, ATP6V0B, XRN1,
PKM, MYL12B, PDLIM5, CILK1, TP53, ZNF440, MRPL51, PABPC4, BAMBI, BAZ1B, GNL2, WDR73, RNASEH1-DT, POLR1H, TRMT10C, OST4, GATD1, AMDHD2, WASHC2A, THOC5, YIPF2, SGSM3, BOLA3, THAP6, MARCHF7,
POP1, RP9, PHOSPHO2, NOSIP, SLC35A2, NEK8, CLIC3, UNK, SLC30A6, TTC7A, BCL2L13, ZSWIM7, WWP2, VTRNA1-3, EPN1, ANKRD13C, KBTBD7, GATC, CFAP263, CERT1, CKS2, PACS1, CEBPZ, WASHC2C, SEC61A1,
FKBP4, UTP3, ZC3H3, RABL2A, OGDHL, PSMD9, CDCA5, ZNF449, AMFR, TTC32, AARS2, ITPR1, WARS1, TTLL4, CHAMP1, DENND4B, ZBTB49, MMACHC, NARS1, EMC3, IRAG1-AS1, PSMD10, H1-10, PSMD3, CEP83,
GINS2, THSD1P1, ZNF17, HPS1, PUS1, PIAS3, UBR5, ALYREF, SLC25A12, RB1, MKNK2, SLC11A2, COA5, TBC1D9B, AZI2, ANAPC13, RIT1, SLC25A19, EP400, INTS1, SPECC1, VCPKMT, COPS7B, RPL41, SLC4A2,
NUF2, ZNF624, DCBLD1, UBE3A, IGHMBP2, STK4, LINC00235, TNPO2, CLIC4, EDF1, ANKRA2, SMPD2, DR1, DCTN5, BRAP, MAK16, SLC2A8, MRPL20, AP2A2, LDHB, GNPTG, WASHC4, PAFAH1B2, TK1, SYDE2,
SCAND2P, DOCK4, MRPL58, NBEAL2, ZFP1, SGO1, UBXN2A, BAX, HJURP, TMEM203, MTCH1, ASCC3, TRAPPC6B, SPDYC, TSN, ECD, HMGCL, PHF13, SNX14, GPR3, CHMP1A, MRPL10, LINC00526, THYN1, NDUFB6,
EXOSC5, FAU, TOMM22, NELFB, RTTN, VGF, DDX19A, RCHY1, SPATA24, PSMD11, CYLD, ANTKMT, CC2D1A, TOR1AIP2, DUSP22, ZNF384, TAF13, KBTBD4, TSLIG3B, MIOS, NOL7, UNC45A, DCP1A, CWC22, GGT7,
MIR4453HG, FCF1, CAPN7, SERPINB9, SKIC8, ZNF180, TMEM167B, CALU, EIF1B-AS1
